Compound: Kinome_1973
Species: Homo sapiens
Database: DSigDB
Evidence: kinase inhibitor profiling, Roche panel

Targets (2):
- CSNK1D (casein kinase 1 delta): Ki 10.0 nM
- MAPK9 (mitogen-activated protein kinase 9): Ki 6.30957 nM
